Cercopithecine betaherpesvirus 5 membrane protein US20 (gene: US20)
Homo sapiens, Enrichr library Virus-Host PPI P-HIPSTer 2020

Set type: human proteins that interact, or are predicted to interact, with a virus or viral protein
Resource: http://phipster.org/

Genes (11):
- TERF1 (telomeric repeat binding factor 1)
- STAT3 (signal transducer and activator of transcription 3)
- SRC (SRC proto-oncogene, non-receptor tyrosine kinase)
- ESR1 (estrogen receptor 1)
- UBD (ubiquitin like modifier D)
- SUMO2 (small ubiquitin like modifier 2)
- TERF2 (telomeric repeat binding factor 2)
- UBC (ubiquitin C)
- STAT1 (signal transducer and activator of transcription 1)
- BRCA1 (BRCA1 DNA repair associated)
- GRB2 (growth factor receptor bound protein 2)
